Transcription factor: REST (RE1 silencing transcription factor)
Species: Homo sapiens
Database: ChEA3 tissue library, other lower GI
Content: genes co-expressed with the factor in samples of this tissue

Co-expressed genes (300):
SCAF11, USP37, SUV39H2, CHML, IPO11, TRIM33, ZNF148, PAPOLG, KTN1, SP4, RC3H1, ZNF260, WDR36, ZFYVE16, ZNF780B, CCNT1, SMARCAD1, UBA6, BCLAF1, MIB1, ZNF644, PTPN4, ZMYM1, MRPL42, PHIP,
CEP85L, TRIM23, ICE2, TOGARAM1, NAA25, PTBP2, SMC6, PHC3, PPIP5K2, CLOCK, ZBTB44, G2E3, ZBTB41, ZFX, ATRX, LNPEP, PCNX4, NSD3, CHD1, RO60, CACUL1, ZNF354C, SLC39A10, ZFP1, ALG10B,
PTAR1, GPBP1, APPL1, SENP6, HAUS6, ZBTB37, MTX3, ZFP28, ZNF184, MANEA, RIF1, STAG2, PIAS2, TRIP11, OSBPL8, PIK3CA, NEDD1, TMED8, HACE1, MED13, DCP2, KLHL7, TMEM106B, ATP11C, KANSL1L,
VMA21, NHLRC2, KLHL28, CPSF2, GPR180, ZNF680, ZNF678, TASOR, LTN1, APPBP2, NUFIP2, ITCH, PIK3C2A, INTS2, RUFY2, RASA2, SKIC3, CAMSAP2, GMPS, PHF6, ZNF254, ASF1A, ZNF780A, TMTC3, RFX3,
SMAD4, DZIP3, EVI5, STYX, RBL1, TMEM33, APLF, GULP1, MAP4K3, ZNF420, PCM1, G3BP1, SOCS4, RANBP2, RBM26, DNM3, ZNF93, ZFP30, ZNF107, MATR3, ZNF594, FRS2, CHM, AEBP2, CDC73,
RUFY3, SLC30A7, RICTOR, VEZT, ZNF441, MAP3K2, MSL2, JMY, LATS1, XPO4, N4BP2L2, RDX, ZNF484, CHIC1, AKAP11, VIRMA, ZNF24, ARPP19, EPC2, DNM1L, WWC2, HECTD2, ACVR2B, BRWD1, ZNF507,
EFCAB7, TRNT1, ANGEL2, MARCHF7, ADAM10, DCUN1D1, ZNF84, KIAA0586, RBM27, CTDSPL2, RLIM, MRE11, DNTTIP2, KIF2A, POU2F1, FANCM, AGO3, ASB4, PUS7, ZNF510, EIF4E, PPP2R5E, HSPA13, MLH3, MPHOSPH9,
ZNF17, AQR, KLHL11, ZNF709, BRAF, ZNF638, ZBTB33, DDX6, PLEKHA8, DNAJB14, RNGTT, TAS2R14, PRKAA2, ZBTB24, TBL1XR1, TMEM184C, ATF7IP, ZBTB11, LIN54, FBXO30, MCM8, POT1, SMARCA5, UBE3A, GTF3C3,
WAPL, ZNF624, RNF138, DIS3, PRKCI, PRPF40A, USP33, SMAD5, QSER1, THOC2, AHCTF1, LARP4, DPY19L1P1, ZMYM2, PIGN, USP45, RB1CC1, KATNAL1, SP3, TAS2R20, MFAP3, DGKH, ZNF736, ZNF37BP, ZNF146,
GNPDA2, TAS2R19, NUP58, ZFAND4, MTBP, GTPBP10, SNX13, ZNF654, MRPS30, DHX36, ATF2, EXOC5, ZYG11B, ZNF721, ZNF451, AFF4, ZDHHC17, SPAST, LIN9, PRKD3, CCNT2, ZZZ3, CENPI, STIL, TAF2,
SNX14, FER, TOPBP1, SCFD1, HFM1, UBE2W, PUS7L, CARF, ZNF92, WDHD1, SAMTOR, ZNF568, ATR, RBBP9, SIRT1, NLGN1, KPNA4, ZNF33A, FASTKD2, SAMD12, HECTD1, DCAF10, S100PBP, GUF1, RSPRY1,
CDH12P2, UBN2, MAP4K5, TUBE1, MAP3K7, FAM117B, ABCE1, FIGNL1, PPAT, NPAT, RC3H2, ZNF81, TOP2B, NUP54, WDR35, GXYLT1, CANX, FBXL4, TIGD7, MSH2, EFCAB13, SLC30A6, CASD1, SYNCRIP, MBTD1
